Organism: Homo sapiens
Source: Enrichr library SubCell BarCode
Set type: proteins located in a subcellular compartment
Resource: http://www.subcellbarcode.org/

Genes (219):
ADSS1, ZFAND6, TTLL12, THUMPD1, VBP1, PSMG2, ATE1, KBTBD4, PFKFB3, FBXO22, EIF6, ZER1, FHL3, DNAJC7, ANP32A, MAP1B, SAE1, MAP4, EDF1, SSU72, APEX1, EEF1A2, CWF19L1, TEX30, XPOT,
CFDP1, MAT2A, SAMD12, OSGEP, NAA25, FOXO3, SAAL1, ACLY, HSPA4L, TRIM21, RNF214, UBE2I, PAPSS1, SKA3, MND1, NAA50, USP5, UBA1, UCK1, PLAA, GRIPAP1, CRIPT, BAG3, SEPTIN8, SERF2,
FLYWCH2, WDR53, UGDH, FKBP3, DNAJB1, DR1, ANP32B, RNF113A, USP15, CNOT4, TACC3, RNF8, HSPA14, NAA30, ID1, HDGF, RNF4, NAA38, ZFAND3, ZNF706, BOD1, GON7, SH3KBP1, GINS4, CDKN1B,
SBDS, POLE4, METTL22, DCUN1D4, UBL7, TCEA1, NACA, FBXL17, TPM3, YAP1, YWHAG, NAA20, HSPH1, DPP9, UMAD1, SIAH1, ILKAP, BBLN, BORA, NAA10, DTD1, TCEAL8, CD2AP, CRBN, FTO,
UBXN1, PAPSS2, ATG13, SGTA, KLHL36, TRMT5, STIP1, ADAT1, ARIH1, QTGAL, UPP1, UBE2A, NSFL1C, PPM1G, GBE1, C5orf22, IMPDH2, DAP, YWHAB, PSMC3IP, DUSP12, HMCES, RCAN3, UCK2, NARS1,
DCPS, DHPS, SEPTIN10, UBR7, DCUN1D2, C11orf58, GINS3, PSMG4, BLOC1S5, ADAT3, CARNMT1, CCDC91, C9orf78, DNAJB4, EIF4H, DDI2, PABIR1, RNASEH2B, OGFOD1, NCOA7, HSPA4, BTF3L4, RAD23B, DNAJC2, UBA3,
TP53RK, TPM4, SKA2, LRRFIP1, SCLY, NAE1, DBR1, CUTC, OTUD6B, EIF2D, PFDN6, BLTP3B, NAA15, NFATC2IP, GINS2, C1orf52, EGLN1, RCC2, PSMG3, WDR70, OGA, OGFR, WDR44, TSEN15, GTF2A1,
ERC1, PFDN1, MAT2B, PTEN, RAN, TBPL1, SETD6, ABRAXAS2, CAST, FBXO3, ADAT2, CRYZL1, ARRB1, RAD51AP1, TCEAL4, DNAJC17, FKBP4, EML4, PDAP1, GMNN, XPA, PSME3IP1, GMPS, UBA2, NOSIP,
ARRB2, TSN, IRF9, SPA17, KLHL42, TPM2, TXLNA, HMGB2, TKT, TBC1D13, GANC, CCDC6, SUB1, C1orf122, GINS1, TACC2, TSNAX, UBAP2, YWHAE

Set: H322 Cytosol C5 30609389
